Organism: Caenorhabditis elegans
Source: Gene Ontology annotations
Aspect: molecular function
Evidence codes: IBA biological aspect of ancestor; IEA electronic annotation

Genes annotated directly (1):
- T24C12.3 (Carbohydrate kinase PfkB domain-containing protein): enables, IEA; IBA

GO term: pseudouridylate synthase activity
Catalysis of the reaction: D-ribose 5-phosphate + uracil = H2O + pseudouridine 5'-phosphate.
Identifier: GO:0004730
Synonyms: pseudouridine monophosphate synthase activity; pseudouridine-5'-phosphate glycosidase activity
Parent terms: is a hydro-lyase activity
